thoracic-abdominal embryonic fiber tract
Drosophila melanogaster, FlyBase phenotype annotations (phenotypic class, or the anatomical structure affected)

Fiber tract of the embryonic ventral nerve cord.

Identifier: FBbt:00001641
Parent terms: is a embryonic fiber tract; part of embryonic VNC neuromere; part of embryonic nervous system of thorax; part of embryonic nervous system of abdomen
Child terms with annotated genes: thoracic-abdominal pioneer tract (6)

Genes whose perturbation gives this phenotype (1):
- robo1 (roundabout 1): robo1<8> PMID:10751187

Further genes annotated to more specific terms (5):
- CadN (Cadherin-N)
- en (engrailed)
- N (Notch)
- PlexB (Plexin B)
- Wnt5 (Wnt oncogene analog 5)
